Phosphopyruvate hydratase complex
Homo sapiens, Enrichr library Jensen COMPARTMENTS

Set type: proteins located in a subcellular compartment
Resource: http://compartments.jensenlab.org/

Genes (160):
A8K854, ACTB, ACTG1, ACTR1A, ACTR1B, ACY1, ADM, AGBL2, ALOX12, ANXA1, ANXA2, APMAP, APOBEC2, ARHGAP17, B3GAT1, BAG1, BCCIP, BRD1, BRPF1, BTNL2, CABYR, CALCA, CALR, CALU, CAPZB,
CD34, CD40LG, CD68, CD79A, CD99, CDC42EP3, CEACAM5, CHGA, CHM, CIAPIN1, CITED1, CKM, CNDP2, CORO1A, COX6A2, COX6B1, DESI2, DKFZP686D09174, EEF1A1, ELOVL6, ENO1, ENO2, ENO3, FBP1, FLG,
FUBP1, GAPDH, GAST, GCAT, GDI2, GFAP, GLUL, GORASP2, GOT2, GPD1, GRP, HLA-DRB1, HSA-MIR-363-3P, HSP90AA1, HSPA4, HSPA5, HSPA8, HSPD1, IFI30, IL22, IMPDH1, KARS1, KIT, KLK3, KRT19,
KRT4, LCN1, LDHA, LGALS3, LMAN2, LYZ, MARVELD2, MB, MBP, MIF, MLLT1, MSI1, MVD, MYC, MYCBP, MYL11, MYL12B, MYL6B, NES, NGF, NME1, NME2, NPM1, NPS, NPY,
NRDC, NT5C1A, NUP88, PADI2, PADI4, PDHB, PDIA3, PDYN, PGAM1, PGK1, PHB1, PHKA2, PIK3C2A, PKLR, PKM, PLEKHM3, PLG, PLGLB1, PLGRKT, PNPT1, PPIA, PPP1R8, PPT2, PRDX2, PRDX4,
PRTN3, PSMA2, PTPN22, PTPRC, R3HCC1L, RAD1, RBM15, RPL23A, RPL35A, S100A11, S100B, SAG, SCML2, SEMA3G, SERPINA1, SERPINA3, SFN, SST, SYP, TAC1, TALDO1, TG, TPI1, TPK1, TRDMT1,
TRIM72, TRK-CTT2, TUBA4A, TUBB3, UCHL1, VDAC1, VIM, VIP, YME1L1, YWHAB
